Organism: Xenopus tropicalis
Source: Gene Ontology annotations
Aspect: molecular function
Evidence codes: IBA biological aspect of ancestor; IEA electronic annotation

Genes annotated directly (1):
- rpe (ribulose-5-phosphate-3-epimerase): enables, IEA; IBA

GO term: D-ribulose-phosphate 3-epimerase activity
Catalysis of the reaction: D-ribulose 5-phosphate = D-xylulose 5-phosphate.
Identifier: GO:0004750
Parent terms: is a racemase and epimerase activity, acting on carbohydrates and derivatives
